congenital nongoitrous hypothyroidism 8
Xenopus laevis, Alliance of Genome Resources disease annotations

A congenital hypothyroidism characterized by relatively mild central hypothyroidism that has material basis in heterozygous or hemizygous mutation in the TBL1X gene on chromosome Xp22.3-p22.2.

Identifier: DOID:0111837
Synonyms: CHNG8; TBL1X-related condition
Parent terms: is a autosomal dominant disease; is a Congenital Nongoitrous Hypothyroidism
Evidence codes: IEA electronic annotation

Associated genes (2):
- tbl1x.L (transducin beta like 1 X-linked L homeolog): implicated via orthology, IEA based on TBL1X (Hsa)
- tbl1x.S (transducin beta like 1 X-linked S homeolog): implicated via orthology, IEA based on TBL1X (Hsa)
